Organism: Homo sapiens
Source: Harmonizome dataset DepMap CRISPR Gene Dependency
Set type: cell line
Association: gene-cell line associations by sensitivity of cell line to gene knockdown
Measurement: relative cell proliferation

Genes (536):
AUTS2 LPXN ASL ESX1 KCTD7 IL1RAP TYW1 GUSB TMEM248 HIVEP2 TPST1 PTPN12 PLPPR4 VGLL3 PHGDH KIF24 CADM2 IQGAP3 TMOD3 KIF2A TRAF3 GNPTAB TTC39C ATG7 LRCH3
SPRED3 OSBPL3 CALM2 MYD88 MED13 MPI OR4A16 ULK3 SLC39A1 ZNF619 MAP2K3 NEK1 UPK1A PRXL2A FMNL1 DOCK7 PDCD2L SLC43A3 TLE3 ZNF792 GRM8 TANK IL1R1 MYL6 SCAF8
WDR72 SCAPER PPFIA1 ATG16L1 RASA3 ITGA4 MICAL3 MAP3K1 EMSY LRRFIP2 B3GALT6 PRSS1 CLPSL1 TEAD4 RIMS2 SEPHS1 EPG5 MPZL1 CFAP410 KCTD20 MAP2K7 SMAD3 SPATA31F1 BSG CTAGE1
UBR2 FXYD3 RYR1 ANP32B VKORC1L1 MTX1 TSLIG3C OR5F1 DPP10 CSF1 GPSM2 SLC38A7 RASA4B DIAPH3 ZMIZ1 SMCHD1 SLC39A9 KIF20B CDKAL1 EIF5A2 GABARAP SLC35A2 B4GALT5 NDST2 CD44
FXYD5 PIK3R2 UEVLD ACOX1 CATSPERG PSPH HSD17B4 KDM5A SERTAD1 MICAL2 RXRA MARCHF6 SLC18A3 RAB31 EIF2AK4 FOXN2 SEPTIN11 MTX2 NRCAM KATNA1 PRMT9 MAPK14 OR9G1 N4BP1 PFKP
SEPTIN2 CLEC4G LSR CLK3 PGP CITED2 ETV2 SGSM1 SP2 YIF1B TRAF6 NFKBIB TEAD3 CLNK OR2L2 OR5M10 PSAT1 FKBP9 CNOT4 ATG3 PYGO2 THAP10 RAPGEF1 GANAB B3GAT3
ESRP2 SUSD2 DNAJC13 RASGRP4 IST1 TPM4 THNSL2 DNAJB2 METTL2B ZKSCAN1 XPR1 AUP1 UACA JTB BCAP31 SGPP1 TRAPPC14 OR8I2 SURF4 TTC23L SMTN KIDINS220 BTG1 PPIP5K2 PRRC2C
FGFR1 PPARG SLC30A7 PARP6 SHISA3 PHF8 TM2D2 HPN CDK10 TFDP2 MAPT SLC1A5 SCN4A RUNX2 GALE NFKBIZ FXYD1 ATG9A PDIA3 DOT1L OPRK1 BCAR3 TGIF2LX CEP95 FAM170B
ARC ZNF497 HNRNPD OR4N5 SRRD KRT40 OR8U1 PEX7 VAPA UBE2J2 C17orf67 TBC1D22B LSMEM1 SPCS1 GPC4 DUSP13B SAFB RGS9BP PPP1R18 UBE2L6 CHD1 PELI1 ANKRD52 LRATD2 SLC22A16
OR5M9 BCL9L OSCP1 WDR44 VPS36 HSF2 RESP18 SNX7 CYB561D1 INSR FRS2 CRK SEC11A SPPL2C EPM2A ANKRD7 ZNF69 ZNF362 PHLDA3 OR5W2 OR9G4 ASPM TMEM217 PRMT7 NUDT2
CCDC51 ADGRG3 SLITRK1 PPM1J KMT2E CALR3 SAPCD2 ATRX AFF4 DEFB124 LHX1 GSTM4 ZNF292 SLC22A5 TMEM256 PSTPIP2 MAPRE1 ACADL CORO1C UBE2G2 C2CD5 ZNF273 TMPRSS6 SCRN2 JUN
MPP3 TNRC6A ALPP STEEP1 EXT2 ZNF644 CAMKV DYNC1LI1 HNRNPA3 GPLD1 HAS2 MCIDAS OLA1 CWC27 SSBP4 ZZZ3 MORC2 IRF2BP1 MSH5 ZBTB7A HECW2 EXT1 RBM7 DOLPP1 FITM2
VEZF1 TEAD1 PRR11 LAMA2 ZNF575 RAB11B PSG1 LIN54 OR4A5 SLC35B3 C3orf62 GTF3C6 SCAF1 PTAR1 CBFB KAT2A VPS4B FOXM1 TM2D3 CCP110 PCM1 CCDC68 CHST11 SNX11 TENT5C
SNX13 CHIA ACSM2B HCRT OR5T1 MPHOSPH8 UGDH OR7G3 THAP6 ALKBH4 RBM46 IRF2BP2 OR9Q2 GNPNAT1 PIAS1 SLC35B2 RB1CC1 COG5 DNAJC4 HECTD1 LUZP2 MRGPRX3 C6orf15 SLC24A1 AP4B1
FAT4 MFNG UGP2 CLDN8 TGM2 FAM20B THAP8 MYH2 API5 EPOR MGAT1 LYSET TMPRSS11B KRCC1 SCGB2B2 RNASEH2C EPHX4 CHTOP FCAMR ZNF571 NOL3 CLEC4D PPP2R2A LRRC39 TCN2
IGLON5 GNAT2 DHX29 CPT1C XYLT2 AHR TXNDC15 CHRNA3 LRIF1 MED15 ORM2 XPO6 E2F3 STT3B MATR3 SLC6A17 RNF115 CCDC136 KCNK2 IRF2BPL PAIP2B LDB1 RAB35 ZFR LGALS7
OR5B12 SLC25A29 AKT1 NAP1L4 GPR75 ATG101 HDAC7 NOTUM POLG TFB1M MARCKS ZNF585B CD40 DDX39A HNRNPA2B1 TRAM1 TADA1 ELAVL1 TSR3 GNLY EVI5 GNPTG SUCO OR7G2 MYBPHL
MED23 PRXL2C DEFB127 STK4 TIAL1 CCNC OR4K2 LYRM1 ZFP62 NLGN3 FLII ANKRD28 ATP2B1 ATP13A1 FGD3 SAMD4B HRG OR10H5 ZNF662 CYB5B ERICH4 ALG8 MYH3 SFTPA2 FASN
SRSF4 ALG6 ZNF138 HSD17B13 PILRB TRAF2 CIAO2A PRUNE1 BBS2 ADIRF NOX1 WFIKKN2 MDC1 CDCA7 TIPARP CIMAP3 CD52 KLHDC1 UNC45B BLTP2 CEL OR10V1 VMA21 CREB3L4 ADPGK
ZNF142 MEN1 TIMM8A NCOA2 TLCD3A GSTM2 LRRC7 OR4K5 MESD PLAC9 VPS4A DSG3 APBA2 AIMP2 EDC4 PTPN20 POTEM CEP97 KEAP1 RPIA TAF5L CNN3 TM9SF2 SYTL1 ZNF763
CHD7 ZNF736 TNFAIP3 ZC3H15 ALDH18A1 IBA57 CPA5 ZFP36L1 ARPC2 TCL1B ZSWIM8 G0S2 TM2D1 DRGX COG7 SLC25A20 FGFR1OP2 ATXN7L2 FCGR2B CYTH1 NFKB2 SFTPA1 CILP POLR1D RPGR
ITPRIPL2 TMEM132D PABIR1 NFIC RNF103 ZNF385B SPAG17 AGL HOXA1 MAP3K4 NNT

Gene list: UMUC13
Bladder Urothelial Carcinoma cell line (Cancer Dependency Map)
Link: https://depmap.org/portal/cell_line/ACH-001407
